Organism: Rattus norvegicus
Source: Rat Genome Database disease ontology annotations
Evidence codes: ISO sequence orthology

Genes annotated directly (3):
- Fgf4 (fibroblast growth factor 4): ISO from OMIA PMID:10713979
- Kmt2d (lysine methyltransferase 2D): ISO from ClinVar
- Kdm6a (lysine demethylase 6A): ISO from ClinVar PMID:23076834

Disease: Pilonidal Sinus
A hair-containing cyst or sinus, occurring chiefly in the coccygeal region.
Identifier: DOID:9004883
Synonyms: pilonidal cyst; pilonidal cysts
Parent terms: is a Cysts
